Organism: Candida tropicalis MYA-3404
Source: Gene Ontology annotations
Aspect: molecular function
Evidence codes: IEA electronic annotation

Genes annotated directly (1):
- HIS1: enables, IEA

GO term: ATP phosphoribosyltransferase activity
Catalysis of the reaction: 1-(5-phospho-D-ribosyl)-ATP + diphosphate = ATP + 5-phospho-alpha-D-ribose 1-diphosphate.
Identifier: GO:0003879
Parent terms: is a pentosyltransferase activity
